Organism: Candida albicans SC5314
Source: Gene Ontology annotations
Aspect: biological process
Evidence codes: IMP mutant phenotype

Genes annotated directly (1):
- HWP1 (adhesin factor HWP1): acts upstream of or within, IMP PMID:17030992

GO term: cell adhesion involved in single-species biofilm formation in or on host organism
The attachment of a cell to either a host cell or a microbial cell of the same species, or to an underlying host substrate, such as the extracellular matrix, via cell adhesion molecules, occurring during the formation of a biofilm in or on a host species.
Identifier: GO:0043707
Parent terms: is a cell adhesion involved in single-species biofilm formation; part of single-species biofilm formation in or on host organism
